CHEMBL16410
Homo sapiens, DSigDB

Evidence: PubChem bioassay activity

Targets (1):
- CYP2D6 (cytochrome P450 family 2 subfamily D member 6 (gene/pseudogene)): Potency 25.1189 uM
